# Ras activation upon calcium influx through NMDA receptor

Organism: Homo sapiens
Source: Enrichr library BioPlanet 2019
Set type: genes taking part in a curated pathway
Resource: https://tripod.nih.gov/bioplanet/

Genes (19):
GRIN2D CREB1 CAMK2B RASGRF2 HRAS GRIN2C DLG4 AKAP9 CALM1 RASGRF1 GRIN1 CAMK2A GRIN2A NEFL CALM3 CAMK2G ACTN2 GRIN2B CAMK2D
